CTCF HEPG2 HG19
Homo sapiens, ChEA3, ENCODE ChIP-seq library

Content: genes bound by the factor in one ENCODE ChIP-seq experiment

Putative targets (2818):
CERS5, NDST3, LINC00313, ZNF747, PRCD, COG8, ANKRD17, PPAT, SRF, SLC44A3, IGBP1, FSD1L, ALDH2, EEF2K, FBXO9, TK1, CYP2U1, TSR2, ZFP36L2, HNRNPLL, PRKAG1, SLC25A37, SPSB4, COMMD8, GFRA4,
HSPH1, PPP6C, WWC3, PNRC1, PCDHGA2, HNF4A, GNB1L, PIH1D2, STK17B, FAM171A2, PSME2, XRN2, TMEM179B, ITGA6, WDFY2, SLC17A1, RPS25, RNF208, CPSF1, MAP3K6, MAP2, BIRC3, NCBP2, HINT1, RAB11FIP2,
C1QBP, CLDN6, SNORD36C, MORN4, GPATCH2, SGPL1, SSNA1, KIAA1328, PCDHGB1, ZNF212, ZNF398, FCSK, NSG2, ZNF761, NOL7, MTMR6, RBM12, IGFBP5, PCDHB11, SLC39A10, MED17, PIGC, PARP14, HP, HSD3B7,
ANO3, ATP5ME, GYG1, SEC31A, MREG, RND3, RPLP0, FAM50B, MZT2B, SLC38A4, ITPRID2, MRPL13, UTP25, TBL1X, TOMM20L, RBM34, GLB1L3, IL17RE, DENND2C, CPNE1, RPL10A, SNAR-B2, CDKN2A, ANP32B, PAF1,
TM7SF3, WWC2, RWDD4, PPP2CB, MBTPS1, FAM111A, BOD1L1, H4C12, PCDHA7, SLC25A19, TMEM106C, RNPEPL1, EMID1, SCGB1D2, AQP8, ACBD4, XTBD1, CYP1B1, ITGB1BP2, LGR6, RASGRP1, SNORD1C, HELQ, PLPPR1, TMEM208,
GNAS, COL21A1, INPP5D, TLL2, TMED3, ITPRIPL2, HBQ1, PRRC2C, HAUS6, NIPSNAP2, CHEK2, CLTB, TIMP2, PELI1, RHOT2, WDR38, IFFO1, ZNF133, NAAA, RERG, TRAM1, CAPN5, AMT, NELFA, MYO3A,
ALDH7A1, GEMIN4, EPHA1, AOX1, RTN4R, RFT1, NMT2, BAMBI, PTPN6, RHOC, CRIPT, ZNF805, CC2D1B, RGS9, MRPS6, SRP9, ENOSF1, KIF18B, PGBD1, RAB1A, TNR, HGSNAT, BAK1, JAGN1, ABTB3,
RPL38, SIPA1, SLC25A38, ZBTB33, AP4B1, CEBPB, DET1, ADAMTS17, HEY2, SAT1, MTMR9, ZNF607, FBXL8, IMPDH2, ANKRD20A5P, SRM, HSDL1, UBE3D, ANAPC1, CENPB, PRKCG, TMEM51, DNM1, GPR156, NXF1,
KIF9-AS1, UQCRC1, USP2, HYCC2, FUCA2, GNB5, DKK1, TGFBI, HS1BP3, CEP57L1, COL6A4P1, HADHB, HEXB, FXR1, GAS2L1, TNFRSF10A, MYH11, PSD3, RNF215, TEX11, CCDC87, SCARA5, GK5, NMU, STOML1,
SIAH2, WDR70, MAP3K20, ERLIN2, MIR188, MSL1, RNF146, PLRG1, ZC3H7B, USP15, GCH1, PSMC3IP, CUTC, BUD31, COMMD6, SLC26A6, PCGEM1, TREX1, PKHD1, MBD2, BMPER, IGF2-AS, RYBP, MAP3K15, WDR19,
GATA2, MARCHF5, FLNB, ATM, WNK1, FGFR1, NME1-NME2, ZNF346, MAP3K5, MIR197, SLC35G2, CCDC90B, SPR, LDHD, MRM1, CCDC6, S100A1, GAB2, MYH10, CCL23, RNF216, GPKOW, ALG10, DCLRE1B, THUMPD1,
ESAM, ETS2, CAB39L, CT62, ABHD5, TUFM, CATSPER4, PMPCB, DGAT2, SIRT4, PGF, EXOG, CPNE4, KDELR1, MMP17, FUCA1, JADE2, MTERF1, CIB2, XPNPEP3, GRAPL, SSRP1, LINC00254, MICAL3, TIGD4,
STRA8, MAP4K2, LINC00240, GTF2H2C_2, DCAF17, GSTA4, TMEM221, HMX2, NADK2, DDX20, TWSG1, BTBD18, TPST1, NFATC2, KREMEN2, LOH12CR2, GSS, CNIH1, SERPINB9, ZNF256, LXN, FADS1, ATP6V1G2, RPS28, F5,
SCARNA2, SLC29A3, DAPK1, FDX1, DGAT1, TBC1D20, APOL1, RNF216P1, HSD17B11, MAN2C1, STX17, ADORA2B, CD82, NPPC, GDPD1, ZNF593, RPIA, FBXO46, GULP1, PDE3B, TACR1, ECI1, AKR1B1, PDLIM1, RAB32,
NOL11, CLUL1, PPOX, CLDN1, SERPINA11, HABP4, IRAK2, LDB1, ZNF180, ABCA3, SNAR-H, GJC3, MRPS30, UBE2Q2P1, ITGA2, CDC37L1, HPR, SMARCD1, SNORD115-47, WDHD1, NSMCE1, FAM171B, SARAF, OLFML2A, ANKRD52,
CEP120, CEMIP, C1RL, SLC14A2, RBM15B, CCDC144CP, ACBD6, TSEN2, PDS5B, TNFRSF11A, DEF8, NGFR, FNTB, MCFD2, BTBD1, TUBG1, FRG1, UTP3, PARP1, ZNF670-ZNF695, ZBTB39, RGPD6, VPS37A, GREB1L, ANAPC2,
HIBADH, AHCYL1, PPP1R3D, MIEN1, CIMIP2A, DIRC3, SLC25A5-AS1, RCC2, SORCS2, ZC3H12C, CMPK1, BAG1, RP9, GADD45B, MPPED2, SNHG5, DENND4B, GGA2, CILK1, ERCC5, PIK3IP1, DPEP3, MIPEP, SACK1D, BLTP3A,
MIR3196, MIR100HG, PARP10, NUMB, HMOX1, SLC30A10, ACOT1, PTPN14, INTS9, SLC5A10, OPA1, CD8A, SHC4, MIR2277, FUNDC1, SYNGR2, PCOLCE, RBM45, STX16, SF3A3, CCNG1, IGF2BP3, LRRC4C, PIGB, DHX8,
DDX21, SRGAP3, HADHA, ITPA, ACOT11, SPATA2L, LAMA3, POLR2H, SUZ12P1, ALDH5A1, TEX261, GPX8, SLC48A1, PDE4A, IPO9, DYNC2H1, NOL3, ALAD, FBXL9P, DMAC2, SLAIN2, IL17RC, RPL36A-HNRNPH2, TPTE2P1, TRIM14,
PIPOX, ALG6, DUSP11, PDGFRL, AFTPH, EEA1, SNAR-I, GPBAR1, KRT20, PARP2, HAPLN2, IRAG1-AS1, DUSP18, TMED8, TRAPPC3, TTLL1, NBPF10, ZC4H2, ITGB3, DECR1, PSAT1, GPHA2, CCDC74A, SCO2, SMAGP,
TUBE1, YTHDF2, EEIG2, GFI1, TCTN3, CORO2A, COX7B, USPL1, PRSS30P, SGCZ, RRAGA, BCAS1, ZNF821, ARMC5, MAT2A, USP25, CETN4P, TMEM242, RCAN2, GALNT11, AMDHD1, MAGEA8, SAR1B, PDRG1, TRAPPC11,
NWD1, TPGS2, HYCC1, SNAR-B1, TMX4, MAP7, GUK1, SETDB2, PKN1, TMBIM4, EAPP, PRR14, MYBBP1A, TMEM45A, AQR, H4C4, BATF2, IL1RAP, APOO, SNORA17A, GNPDA2, PRSS50, SLC39A14, CALB2, SCAMP1,
GATA4, STIM2, GPCPD1, CAPN13, GDF6, ZFC3H1, STAM2, SNAPC5, TGM2, CFAP58, BRWD1, SCN3A, RGS20, F2R, SH3RF1, PCDHGA11, RSPH3, NT5C, RNU12, PCGF5, COA5, PLCXD2, FAM3C, RRP12, PLA2G4F,
GUCY2EP, GLIS3-AS1, STARD10, APBB2, E2F1, TMCO6, TRIM52, GPX4, BYSL, TEN1, ZC3H10, AGXT, EARS2, TLR10, COX8C, OLFML3, URI1, DIP2B, KATNA1, FASN, BOLL, RNASE8, NDUFB3, ABHD6, TTC39A,
CDC123, NDUFA6, MRE11, CT45A3, USP4, CEP104, CACNG7, PRELID1, PACC1, MTHFS, NDUFS3, PIP5K1B, FNDC1, BCOR, OXR1, PRSS41, ZNF252P, ZW10, MIR3960, IFI27L2, BPIFB1, MMP10, PCDHB12, METTL6, LRRC15,
QRFP, PDSS2, UNC5B, ZNF767P, UBE2D1, INPP5F, PPP1R9A, ABL1, CD274, RPL23AP82, C1R, GUSBP1, FRG1BP, NDUFV1, PPM1F, GNAI1, FTCDNL1, TIGD1, POLR3GL, LCN10, SYTL2, KBTBD4, MEAF6, TMEM18, DNM1L,
BLOC1S4, TNFRSF21, TMEM205, ASB13, PDXDC2P, IZUMO4, TMBIM6, NDUFB11, TMT1B, ELMOD2, CDC73, RNF7, ANKRD13D, LMO1, TRIP4, DNAJC9, YLPM1, CBS, TMEM105, SLC35B2, KRTCAP2, GP2, DHRS13, EPM2A, EPHX1,
PYGO2, MIR23A, FASTKD5, NUDCD3, JADE1, BMP1, ARFGEF2, ZNF526, DIAPH1, RBBP6, BCAS4, SNAR-C3, PCDHA1, SEC24B, SLC2A8, CAMLG, NAT8, KCNA7, MMAA, BBS10, RBM24, RAB6A, WWOX, L3MBTL1, UBA6,
CLGN, WFDC10A, BAHD1, AMFR, SNX10, NANP, SEC23A, FGFR4, BIK, TOMM34, CGB2, BOLA3, ACKR3, PPM1K, CXCL2, ALCAM, ZNF765, TMSB4Y, ETV1, NEK5, PCP4, UBA6-DT, TRAF3IP2, COX18, MYBL1,
NUDT17, POLDIP3, C1S, ACYP2, FAF1, TBC1D2B, MIR100, PGLS, NOC3L, CLU, LSM4, ORM1, DRAM1, GAS2, APBA3, PLEKHJ1, ATMIN, CT45A1, SCARB1, ABHD14A, SETDB1, GMFB, CLOCK, ZDHHC6, STBD1,
FAM149B1, SVIL, EP400, POFUT3, ODAD1, C1GALT1, ZNHIT1, PCDHA4, THAP6, PALM3, TLCD5, HYOU1, ZNF674, ABCB7, ZFP64, CUL4A, ADAMTSL5, CYB5R4, CAMTA2, PLA2G3, CASP7, MIF4GD, PLPP6, PDE5A, CFD,
HOMER3, SNRPD3, NFRKB, ZFYVE28, TTC7B, RARS1, SPECC1, GHITM, PRAME, ALKBH4, UBE2O, WRAP73, SETD1A, GPR160, UQCRH, LEO1, PGBD2, LIN7B, OAS3, ZDHHC5, MDM4, LRRC37A3, CYFIP2, RIDA, CCZ1B,
IBA57, WRNIP1, CREBBP, PCDHB13, DDOST, NHERF1, HYAL3, ZNF282, MZT2A, FA2H, METAP1D, FAM78A, RPL28, PDCL3, CCDC7, TOR2A, ROMO1, H3C2, PRPF40B, MFGE8, CDC42BPG, ARL2-SNX15, CDC42SE1, SPRYD4, PRPF6,
RGS7BP, ELAPOR2, SPRN, HINT3, POLR2J, TBC1D25, UTP23, ABHD8, CRLF3, SERPINB1, BLM, MND1, RNF224, MIR3185, FAF2, PPRC1, THYN1, ANXA2P2, SEPTIN9, LPIN3, ADAMTSL4, GYG2P1, EDEM2, HTR7, SLC12A4,
FAM162A, MIF, NSUN5P2, DPP8, ANGPT2, FXN, SLC67A1-AS, SUFU, MIR148A, TOMM22, NFKBIL1, NHEJ1, GRK4, RNLS, SNAR-F, POP1, APC, CALCOCO2, NSUN5P1, PCDHGB2, TGFB1, MARS1, EMP2, STK17A, AFF1,
ESR1, DCC, ZFAND4, HMSD, MFSD11, SLC35B4, MRGPRF, SRRT, TIPARP, ATP8B3, BLCAP, ARSK, RND1, FLOT2, TAFA4, SCAI, RSAD1, ROM1, MIR22, ZNF568, ANTXR1, SLC16A9, SIRAL2, THAP2, KCTD8,
PRDX3, TPH2, ARHGAP22, ARHGAP40, CSTF2, UBR7, C5AR1, CBLC, TBC1D14, NCOA3, EEF1AKMT2, ERGIC3, MAP2K7, ACTA2, ZNF337, CX3CL1, CRYBB2P1, MOCS3, FAM66C, SLC60A2, PCID2, SNRPD1, ZNF114, TAF9B, ZNF648,
MIR636, EIF1AY, INO80D, LIX1, YTHDC2, NELFB, KYNU, STOML2, AGPS, SGO2, SRSF9, CASTOR3P, TPPP3, RIN1, UBE2Z, PRPF18, CA5A, PSMD1, EXOSC1, CCDC69, RUFY2, CD80, SLC2A10, ABCD4, ADGRG3,
HSPA4L, REPS1, RAB3IP, HNRNPH1, FOXN2, PODNL1, SERAC1, SLC30A5, ZNF280A, IL17REL, ZNF100, PAK1IP1, MRPS2, CDIPT, CEP20, PXN, LRRC71, BICDL3P, AANAT, STK4, AARS2, FAM110A, PIGH, NECAB3, CNPY2,
POLR3B, CADM1, SNHG4, IER2, CHP1, GMPS, PCDHGA4, ADAP1, ZDHHC16, ADAM22, NCEH1, NLRX1, RMDN1, CCDC144BP, BAZ1B, ERBB3, CAPZA2, NR6A1, SLC25A18, IRAK1, ABI1, FNIP1, ZNF594, LAMC1, SNHG7,
INSYN2B, CENATAC, DAPK3, RNF6, MDM2, ATP6V0E2, ZC3HAV1, MOB3A, ZC3H12D, SGCE, ZNF620, SH3GLB1, SLC25A15, MALL, ZNF783, CHDH, ZNF341, DENND3, IFT81, MRPL38, RBPJL, MRPS34, SBK2, SCO1, MIR138-1,
SNRNP27, PPP1R7, FAM131A, RHOT1, KCNH1, SULF2, KIAA0513, CEACAM8, MIR4323, QSER1, RHOJ, GPAA1, TADA1, TAF1D, CABP1, TFAP4, UBL7, ARHGAP5, PEG10, KRT15, RPL27A, EML5, STYK1, PBLD, AGBL3,
U2AF1, PRKAB1, TLE3, NFE2L3, SHBG, TM2D3, POLR2J3, GOT2, ARG2, POU5F2, FRMD6-AS1, THAP3, SYCE3, PCDHA8, STX16-NPEPL1, IFNAR1, TIMM8B, SLC19A2, PIGF, GSPT1, ARL8B, VTI1A, DOC2GP, ESCO1, GCHFR,
SLC27A2, APBA1, SNX18, STAMBPL1, RAI1, SETD2, SNORA52, GTF3C2, PHLDA1, IKBIP, MIR4645, MED4, HIBCH, MTIF2, KIFAP3, SCAF11, PPP1R21, EIF4E2, ZNF697, GPSM2, KLHDC9, VPS13C, PPIL3, CREB3, FAM199X,
SPP1, PLCD3, FRMD4B, PIR, PTPN4, NUDT9, SPRYD7, CST9, MORF4L2, INTS1, EPRS1, PANK2, ZNF280C, TCP11L1, FLNA, NFU1, RPP14, GTF2F1, ADAMTS7, CELF1, ZBBX, LRP2, TBX1, NRTN, CPNE3,
FCHO2, FTCD, ERI2, POLH, RGPD5, THOC2, LCAT, GEM, KAT6B, PKN2, ATG16L2, GAPVD1, CCDC83, TUBGCP5, MIR449C, MAPK14, CDK11A, ZKSCAN8, ELL3, UBASH3B, SRXN1, UQCRQ, HM13, PCDHGB7, CEMIP2,
TCHP, SEMA3G, GALNT4, PLCB1, BACE2, BEND3, P4HA1, ZNF143, ARV1, VPS72, RTN3, FBLN1, ESS2, EID2, SLC13A5, TOX4, GALNT16, MACROH2A2, MTDH, NID1, MECR, NMUR1, ATAD2B, SDHAP3, METTL5,
TGFA, GGACT, DNAJC17, HPS6, EME2, TSPEAR, KHK, IL11RA, COL27A1, OXTR, RFK, COG2, RPS20, RAD1, DNMT3B, CSK, TTLL4, CEP85, ARHGDIA, CCNYL1, SPRED2, HTR1E, LHX8, CPNE2, ADCY1,
DMAP1, SERPINB9P1, TUBGCP6, FCHSD2, FANCL, MARCHF8, CDS2, REEP5, TDRD12, RPL22L1, AADAT, ZNF221, PGAM1, CNKSR1, IER3, KCTD12, RSL24D1, POMT2, GDF15, TAFA2, DTD1, SHROOM1, SYNGR1, PHKG1, IFI35,
GPT, LRRTM4, B4GALT3, DIAPH2, SH3PXD2A, FXYD7, THAP8, TRIM3, GTF2I, FAM66E, NDUFB7, IFT74, ANKRD46, PRR23B, H4C14, ALG5, IL15RA, PSME3, TPD52L1, KIFBP, CYP51A1, LAPTM4A, CHD1L, PRR16, JRK,
HIC1, MIR3191, TIMCC, EPB41L4A-AS1, MKS1, KCTD19, COL8A2, PRKAB2, SPATS2L, SYS1-DBNDD2, MS4A15, CIAO3, SPATA20, GSTA1, ACTR1B, ERMN, SPATS2, GINS4, DUSP12, KCNF1, DHFR, RNF144A, SCML1, SLC25A4, UBQLN4,
SCNN1G, ATP1A1, DHRS7, ARMC10, CCDC142, PLOD3, NOD1, SMARCC2, YME1L1, INPP4A, TSPAN16, EPDR1, RIGI, VTA1, ITGB4, PTPN1, ARSG, TP53, DENR, IL9, CREB1, GPR3, MMP11, PCDHGA3, TRA2B,
H4C15, STEAP1B, MYO18A, NOP10, MPP2, HCG25, FHIP2A, MIXL1, NCOA5, NIPAL3, OSGEPL1, MDP1, ACP2, SF1, HACD1, RUFY4, KIF22, ESYT1, RPL36A, DNAJC11, PPP4R2, PSMD8, ECD, UNC79, RPRD2,
GLIPR1L1, EI24, KHDC4, MAT2B, CAMK2D, ABCC3, GTF2H5, HOOK2, PLCB3, KLHL27, PDGFD, PDPR, PRICKLE3, NECAP2, TSPAN6, NCOA4, METTL27, BECN1, RGMB, CCN1, PIGO, SNX19, DDX11L2, LRRC42, TMBIM1,
FANCI, EMC9, SPTB, TMEM39B, GGNBP1, TRIB3, BDP1, SPIN1, SNRPE, PCDHGA1, DNMBP, PCNA, GTPBP10, SMYD3, ARL6IP1, SWAP70, RRS1, NIPBL, NMB, NOMO1, SNAI1, PDLIM2, TLR1, ZNF576, TRMT2A,
TRAPPC4, LINC00525, FRA10AC1, CASK, FBXO6, FAM41C, GTSE1, SNAR-G2, TMEM219, P2RY10, AGT, NDUFAB1, CBR4, PKNOX2, GPRC5A, MTHFD1L, STXBP3, NAA80, BTN3A2, ARPC3, MAU2, DLX6, PPIH, SLC9A5, SLC25A51,
GALT, C1QL4, HACL1, IPO13, TESK2, ZNF785, BPIFA2, BNIP1, ABR, FGD6, MARCHF3, SNORD111B, CMTR2, AQP3, MRPL17, PSMC4, TMOD4, STAG1, COX15, SMPD2, RPL29, VCF2, PGAP3, ZSCAN21, CDKN3,
IL12A, UCN2, SCPEP1, TMED1, SMG7, MRPL12, GPD1, SLC23A2, CNNM1, AFMID, TRAF6, SPG11, MRPL1, DCUN1D4, SNORD32A, PAXBP1, DYNC1LI2, P4HA3, MIR663A, FMNL3, FITM2, TBX21, OCRL, CASD1, TMEM33,
CEP135, KCNJ6, SUGT1, SUGT1P3, TMEM184C, TMC7, ANKS6, WASHC5, FBXL13, PRKD1, AURKAIP1, EFHD1, ALG13, NR2C1, RAB11A, FBXW5, RAB24, CRBN, KLHL11, PPP1CB, FRMD3, ACVR1C, ARAP2, ACBD5, FAAH2,
MT1DP, LIN54, SCAP, ANKRD63, MERTK, PAIP2, ESPL1, SNORD114-21, SPOCK1, CHMP6, AXIN1, NBR2, ZNF266, KCNIP4, TOMM6, ZNF268, ATN1, MARK3, JADE3, NFE2, DRC2, NUDT5, SRD5A3, CENPS-CORT, VPS13D,
EIF3G, MKNK2, NDUFAF4, SDC2, TMEM135, LNPEP, FAM225A, COMMD2, MTG1, TRIB2, NOM1, LRRTM3, ZNF781, SPOCD1, RPRM, CAVIN2, ACAD8, DEK, PSMA1, GXYLT2, NRG2, MTCH2, NUS1, FLT3LG, PLEKHA8P1,
MAPKBP1, CAB39, COQ2, FYTTD1, MEST, BRIX1, MINDY2, EXD3, ZNF764, ZNF860, ZNF585A, SAE1, XYLB, RPS27, PCDHB9, STX8, MIS18BP1, SAMD8, POU2F1, PPP1R37, EML3, HERC6, PCBP2, COG3, IARS1,
CEBPA, MB21D2, TMC5, TUBB2A, PAICS, NTRK2, MLNR, HNRNPK, SRSF3, NAT10, HEXIM2, SLC28A1, FHIT, CYB561D1, MCM3AP-AS1, FANCA, PCCB, PCDHB10, MIR4729, NOB1, STARD7, ZNRF2, PEX1, ECHDC2, UBFD1,
RPL32P3, IL17RB, UBXN4, HPCAL1, RUBCN, GRAP, WDR27, KITLG, ADGRG6, DDX52, PAFAH1B1, ANKRD10, SOCS2, ZNHIT6, TTPAL, KCNJ11, APOBEC3F, RETREG2, B4GALNT1, CDK17, ZNF425, PAK6, LUC7L2, PSMD9, SRSF10,
GLOD5, ANKRD31, APOB, ENDOG, RSF1, CHRNA7, TNS1, ATP6V1D, PSMD3, ANKRD34A, TBCE, FAM161B, UBOX5, HSF2, OR2L13, ZNF548, SPPL3, PCDHB14, CALHM5, YJU2, PKN3, RIT1, CENPV, LRWD1, MIR1234,
SNRNP40, DDX10, ARF4, GATAD1, COQ10A, CCT4, ZNF589, MAT1A, STAG2, UBXN2B, GNMT, AAMP, PDXK, ZDHHC18, PTP4A1, ATP6V0D1, ATP10D, CCL16, SPEF2, MARCHF2, MICU3, RANGAP1, ABCC10, TRAF1, ZDHHC8BP,
ANKRD6, LAMC3, PNPLA4, TBC1D10B, LRRC8C-DT, SOAT1, DTWD2, FAM131C, NDUFAF3, SULT1C2, PPIP5K1, SCAF8, NDUFB10, CRB2, GOSR1, EHD2, NTAQ1, GFER, INSIG2, ABCA15P, MATR3, GDPD2, EFCAB7, CDK5RAP3, DBNDD1,
FBXL21P, ALDH3A2, HYKK, MAPK8IP3, TRPC2, MIR718, RPL7L1, COPS4, SNX17, PROZ, SH3BGRL3, ZNF600, NDST2, GPR37L1, KIF5A, TTC13, ABCA2, ACTR3C, SYN3, KIFC3, GTF3C4, CDK8, H2AC19, LPIN1, ARHGEF16,
DFFB, B3GALT4, STIP1, LPAR1, GPAT4, MIR520C, LENG1, DOCK9, AHCY, TMEM134, ALG10B, ROCK1P1, CGB1, RPGRIP1L, ACO2, LRP10, CASP10, SFN, RFESD, MIR330, KDM1A, TMEM150C, FBXO34, THOC5, ADD2,
TAB1, ST6GALNAC2, MYD88, SP140, KAT5, ERP29, ARB2A, PLK2, LIMK2, MRPL34, ATXN3, P2RX4, PINK1, MRPS33, CNEP1R1, DOCK6, NUP210, PPARG, FBXO4, SNAR-G1, RP9P, PCBD2, POLR2C, MET, TALDO1,
ITM2C, IQGAP2, SLC9A8, ZNF841, LINC00482, DHX34, UBAC1, PEX12, OAF, LRRC75A, HNRNPUL1, EPN2, FLRT3, TUBBP5, CYRIB, TMEM255B, GATB, PUS7L, NDC1, IFT46, PTPRU, NOMO3, NBL1, PSMC5, NUCB1,
DPY19L1, MAP3K1, SRSF4, MRPL23, CDC14B, PAFAH2, H3C7, PRSS12, DDX47, PCDHB8, NGDN, CCZ1, MIR3193, GTF2H2C, PLEKHH3, ZCCHC9, EXTL3, PPME1, PHKB, ATXN7L1, AZI2, PLPP3, KLHDC2, OVCA2, OMA1,
ZNF646, FAM226B, COX5B, EDN1, MLLT11, RPS17, ZBTB45, CLYBL, NKAP, ASCC2, EPB41L2, EIF4EBP3, CCDC163, RASGRF2, SLC61A1, PTPN18, BRD7, NCKIPSD, LMTK2, DEFB123, ELMOD1, ZNF416, SPEF1, ADAM17, MIR4521,
DOP1A, GLIPR1L2, GAB1, EOMES, TADA2B, ABLIM3, PIP4P2, ZNF777, RPS4Y1, MAN2B2, WBP2, RINT1, METAP1, BORCS5, LMAN2L, MIR1915, GNPTAB, ALKBH5, SAMD10, PRMT5, HERC5, HSP90AB1, ZNF234, SYNRG, BCL7C,
TBPL1, EPHB1, GPRC5B, FAM32A, KLHL3, NEURL3, ZNF69, MYOF, BNIP3L, ARSA, ITGA10, GLTP, PIH1D1, RPL24, WDR18, MARVELD2, DPY19L4, KDM2B, PRECSIT, MAN2A2, VTN, SCN2A, MPZL2, ALOXE3, RHCG,
POLR1F, BCL2L1, TSLIG3C, PDS5A, ITGA8, NXPH3, RBM25, SDHD, ATP6V1A, EPS8, TP53BP2, CHGB, UBIAD1, SHOC2, LITAF, TFAM, UGT2A3, HUNK, FADS2, DPH7, KRT8, NDUFA7, DEF6, CLPB, DDX6,
PIERCE2, GGT7, SLC25A22, ZNF319, SLC50A1, ZNF649, PRDX5, CDCA7, SYS1, TMX1, MOB2, NOXA1, HDDC3, MBTPS2, TAMM41, SLC38A7, BLOC1S2, ORAI1, HAX1, SPINK2, SLC2A11, FABP5, AHSA2P, GSTT1, GUSBP4,
SYN1, FBXO38, LRIG2, PRDM4, KPNA3, FAM90A25P, PDCD11, MYLIP, N4BP1, ZNF555, LCN8, TONSL, ELOVL2, ITGB3BP, GAMT, DENND1B, KDM3B, ZDHHC1, SEPTIN2, COQ10B, HPD, FAM66B, PCDHB7, VCF1, HARS1,
UTP6, ARPC1A, SNAI3-AS1, MOB3B, RAPGEF3, LPGAT1, TRMT11, TTC33, COIL, DACH2, TSC2, MYO1D, CDK11B, TMEM181, GPRIN1, RFFL, LINC02389, CT45A5, SNX13, TMEM44, POFUT1, AP2A2, TMEM222, PTPRK, ZNF772,
ZNF354A, SOWAHD, DAPK2, PREP, SLC16A1, IFT70B, PKIG, SLC9A4, NKTR, NEURL2, SPAST, ANKFY1, SLC37A2, CLEC14A, RBM48, ANKRD18DP, TARS2, CISD3, RPL5, BDH2, PITX3, RANBP9, API5, SLC25A44, BPGM,
LAMB2, LRRC20, CCDC63, RRP1, PRORP, DNAJC7, GRK2, SLCO4C1, ASF1A, SNORD50A, PLA2G2E, RELT, TRO, AP3M2, ZNF23, ARSI, FGF9, LMNB1, VPS18, KIAA1191, SHTN1, MIR1247, PPIL4, RUSC2, TCAM1P,
TLCD1, EID2B, MIR152, ZNF512, ZBED11, NAA20, JDP2, CCNT1, ROR1, MCIDAS, RAI14, MIR4718, PDAP1, BLOC1S5, PSMD5, ROR2, NPY1R, RASSF6, RPS15, ATP6V0B, METTL2A, PIP5K1C, TRAPPC5, YKT6, CXCR4,
PCDHB18P, RGPD8, TFIP11, BTBD17, PCDHGA6, CHCHD5, RAB2B, C1QL2, MRPL58, NIP7, PTGER1, DDX18, CHST14, PLAAT4, ELOVL7, UNC13B, ACOT13, ANKRD20A2P, MB, ERCC6, GOLT1A, SPOPL, MYH7B, CCL20, COCH,
PCSK6, ZNF771, XXYLT1, PDZD9, NOMO2, STK39, CHAC2, SKIL, ZNF668, EIPR1, TSSK6, SYT7, CCBE1, GALK1, DNAJC12, TRPC4AP, CDKN2B-AS1, ITFG1, RBM17, HDAC2, TEN1-CDK3, PPA2, TSFM, CCDC144A, BTC,
SLC39A1, EIF1B-AS1, EIF2D, ADNP, RPS4X, BAIAP2L1, CREB3L4, LZIC, RNF141, RNU4ATAC, OTUD3, WDR41, C2CD3, AK3, IRAK4, TNFAIP3, FAM66D, HPCA, TDRKH, DENND6B, EDAR, ACCS, METTL3, PHAX, GTF2IRD2B,
TNS3, GOLIM4, METTL9, CTNND2, FAM201A, ARHGEF18, FAM133B, ASNSD1, BCAR3, RCHY1, TOMM7, SMCP, GRIN3A, TSNAXIP1, CYP7B1, FBXO42, TMEM201, DYNLT1, SLC9A1, IRF9, FRY, TYRO3, HLA-H, B3GLCT, ZNF417,
TIRAP, ABCE1, SELENOT, MRPS12, PCDHA10, LATS2, NUP43, PLXNB3, SRGAP1, ZNF786, ZC3H13, UNC50, SLC36A1, MAPK1IP1L, MAN2A1, PAIP1, SVIP, HECW2, SOS1, TMEM140, ZNF527, NFKBIA, NTHL1, RNF217-AS1, ELF3,
SOCS4, ASAH1, LMBR1L, TOM1L1, PCDH15, FXR2, SEC14L1, CT45A6, SCRN2, FRS3, SFI1, PHTF2, CD24, RPS26, CCR1, EHD1, TBC1D19, TEF, CREM, SRP54, USP13, MAGEB2, FABP1, MYH7, TTC5,
GTF2E2, ZC3H7A, MIR145, ZNF25, LRRC8C, OCLN, BOLA3-DT, FAM226A, PLA2G4D, NCOR1, H6PD, THSD1P1, TMEM170A, PTPN9, PFDN4, HECTD2, ITGA1, CNNM4, RAB8A, PCDHB17P, CHMP4A, MAP4K5, SLC75A1, ENTPD4, MYO5A,
ARL2, PMEPA1, SCG2, ZNF490, NEDD4, ESM1, HIF1AN, SNHG20, GLTPD2, ANKRD39, TRIM47, INPP5E, ITPK1, AGAP2-AS1, RHBDD2, IKZF3, RBM19, RNF150, ZFP36L1, KIAA0040, CSNK1G2, FGF7, LBX2, CCPG1, UBR3,
ERMP1, ZEB2, SRSF8, LHFPL5, SAAL1, RAB12, U2AF2, KCNH4, FTO, CREG2, EIF3C, EHD3, ATG16L1, GTF2IRD2, PSMD11, CNOT7, CUL5, USP38, HCN3, FHIP2B, GLUD2, ATE1, CA13, LINC00466, RBM10,
MIR3615, KIZ, ZNF34, ASB6, NKIRAS1, URM1, PRSS21, AIF1L, SNORD50B, CDK3, ALPL, CPE, ARFIP1, ZRANB2, SLC16A14, MED23, PPARD, ATP6V1G1, AKAP8L, PYROXD1, NSMCE2, DYNLL1, RPS3A, C2CD5, ARMCX5-GPRASP2,
MARVELD3, CHD9, MIR4785, UMPS, TMEM65, ECE2, ANTKMT, TTC14, ABCD2, ZNF582, SPRY4, RAD51D, DDX46, TMEM184A, MNMIP1, SLC31A2, SGF29, PXDC1, CAGE1, BCRP2, DNMT3A, DYNLT2, HEATR5A, PCDHGA12, CNPY3,
HEBP2, SEC62, ADPRS, CPSF4L, RPL26, ZNF670, CTSO, CAPN1, SGTA, TYSND1, SNX3, CTCF, FAM124A, AGAP2, GDE1, EIF3F, HMGN4, FBXW9, NTAN1, VDAC2, S1PR2, SLC25A48, MDC1, MCM10, NME1,
EIF5B, H4C11, RAVER2, PISD, FAM234A, PAWR, ASB8, MOXD1, CARM1, MIR22HG, CBLL1, EIF1B, CREB5, ATAD1, LSM11, NAPB, NBEA, TMEM272, MTBP, POLR3E, MAPT, MAP3K8, MUS81, IFITM2, PRKCQ,
MFHAS1, DCTN1, TMEM106A, ADCK5, EIF2B2, PPP1CA, ERBB2, EEF1A2, PRR23C, RPL10L, ERI1, RPGR, EIF2S1, YDJC, TDP2, CATSPERG, MGAT2, MIR143, ARL4A, CERCAM, TRAM1L1, TRADD, PABPC4, CCDC59, ACTL8,
HS3ST1, ZCCHC3, ZBTB34, SGPP1, RAB21, OSBPL3, LRRC59, RUSC1-AS1, ANKRD2, SLC17A9, EAF1, MAPK1, TAF1B, VPS36, HSPA2, PTK2, VGLL2, CNNM3, H4C5, RERE, HES1, CUX1, MELTF-AS1, ANKIB1, SYNM,
AKAP1, CARS2, PCDHGC3, SOX13, BBS5, ACAT1, CSDE1, NHLRC1, JAK2, MAML2, ZCCHC4, PPM1N, VRK2, SLTM, PTBP3, GRAMD1C, CENPW, TIPARP-AS1, ARHGAP27, RAPGEF6, PSMB4, BRCA1, CSTF3, KCNC1, RNF123,
N4BP2, FBXO7, MYOM3, USP42, RASGEF1C, TDRD7, MIR3939, GYS1, IL6R, TMEM116, IFI6, TBX6, RPP40, CCND1, MRPL39, KRI1, MELTF, MIR1260B, ZNF3, MRPL42, STAU2, PCDHB5, LRIF1, EXOSC6, TFF3,
TTC21B, TRAPPC6A, ANKRD20A3P, RAB14, ANO6, GCLC, PCDHA3, CMTM4, RABGGTA, MRPL53, WDR33, STAG3L4, EXD1, MACC1, WIPF2, HACL2, CPEB3, ZNF627, VPS8, ARRB1, CCDC88C, AHI1, ICE2, ANK3, CBLN2,
NSMCE4A, GBX1, GRIN3B, PCDHB15, AAAS, ATOX1, ODAD3, MTMR9LP, BIRC2, SNHG11, XKR8, TP53BP1, TMEM120A, MED12L, SLC22A17, VPS25, NUP160, SIRT5, TMTC4, HARS2, KCTD6, AGFG1, NPM2, HSD17B6, POLM,
KIF20B, GOLPH3L, SRRM3, DRG2, SDC1, KCNT1, ZFYVE9, ZNHIT2, OS9, NOL9, FIBP, RNF214, BRAT1, NUDT22, SELL, TTC31, SLC7A6OS, SPG7, XPO5, PCNX1, PSMD6, POLR2J4, INKA2, ABCB10, TINF2,
ZNF554, BARX2, PPP4R3B, TRAPPC6B, LMBRD1, PTP4A2, CSPP1, RPL26L1, MAP2K1, MTARC1, LRRC36, ABCD1, SV2B, ENTREP3, MFAP3L, SNX29P1, MRPL18, IL6ST, CTR9, FARS2, EXT2, TNFRSF19, ZNF638, SLC35A3, GFM1,
RPL11, WSCD2, GRPR, NCKAP1, PNO1, RIF1, RADIL, F2, ANKRD49, PCDHGA10, HOXC10, TAF1C, RPL36, RIOK1, DAGLA, ABHD14A-ACY1, PARM1, MOGS, TBC1D9B, MICAL1, GPR39, NABP2, MIR1322, TEX22, KCTD18,
HAUS7, TUG1, ZSCAN12, OSBPL10, TLR6, KAT2B, PRSS48, ZNF611, FYN, IFT38, KHDRBS3, VIRMA, SUCLA2, CELF5, ASAP3, NBN, FAM43A, FBXO43, HMGB3P1, EIF2B4, B3GALNT2, ALG3, SYNJ2, SNX2, PARL,
VPS37D, FGF20, PRKAA1, FAM47E-STBD1, TAFAZZIN, CHMP5, POLR2J2, ZNF843, TTC32, NRF1, COPS8, MYO1B, ZNF883, PAK1, FAM225B, NLE1, MICALL1, SLC5A11, NFS1, GRIN2C, RAB30, HSBP1L1, CCDC144NL, BACE1, TF,
APOL4, TMCO1, GATA6, NSMAF, VPS4A, MARCHF7, DAB2, PARP3, PON3, NEAT1, SLC12A5, AP4E1, ICAM1, PSMB7, CNN3, BLOC1S5-TXNDC5, NPY2R, SLC66A3, ABHD3, ADRA1B, PXYLP1, TMC4, GRIK4, UBR2, PTPRE,
SECISBP2L, MAP4K4, AHI1-DT, N4BP2L2, HOXA5, ANKRD20A11P, ANKRD44, ANXA7, BMP4, OSBPL6, CDCA8, CES3, DNLZ, PTPRM, ST6GAL1, ADSS2, OSBPL7, RNF39, RAB18, TMEM150A, CDADC1, ALKBH2, SEMA5B, REREP3, PPP5C,
SMTNL2, DGKD, CYP4V2, TRAF4, ZNF205-AS1, SUMF2, TAF15, PCDHA6, GAA, RWDD3, CNPY1, PLK3, LINC00475, DEPDC1, HLCS, ZNF140, STEAP2, CXADR, CLCF1, NEMF, RNF43, PRMT7, MATN4, SLC13A2, HS3ST3B1,
POLR2D, GCLM, ZNF384, REXO2, FAM224B, CLUHP3, GTPBP4, NAE1, SNORD100, CCDC149, AGO1, ZNF219, RALGAPA1, FOXA3, ZNF335, BTN2A1, COBLL1, PIN1, STEAP1, SORL1, PAH, SELENOV, PSMB5, ZNF746, SYT11,
PCDHB2, METTL2B, KRT17, MYSM1, WDR5B, R3HCC1, DPP9, PCM1, PPIF, ZNF691, PKP2, KRIT1, IER3IP1, SEPTIN12, QDPR, FAM8A1, CGRRF1, UBE2L6, MIR130A, ZNF814, CATSPERD, WNT9B, COA3, VEZT, TAF12,
GSTZ1, POLR3A, CTNNA2, PCSK5, H2AX, SEMA3F, ULK3, C2CD4A, ZNF829, COMTD1, MOB1B, ADRA2C, FTSJ3, TGOLN2, ST3GAL5, FGFBP2, MIR1323, ARMC12, KIF21A, TRPT1, BMF, MAST1, ZNF525, SSBP4, SH3KBP1,
SSBP1, ATXN1L, TXNRD1, MYO5B, TTYH1, IGSF9, SLC25A30, TIPRL, SH3GL1, PRR5, CRKL, GSG1L, ABCA17P, SLC37A4, SACK1H, PRKCH, YIF1A, BICRA
